Organism: Nakaseomyces glabratus CBS 138
Source: Gene Ontology annotations
Aspect: biological process
Evidence codes: IEA electronic annotation

Genes annotated directly (2):
- CAGL0E03201g: acts upstream of or within, IEA
- CAGL0D04972g: acts upstream of or within, IEA

Further genes annotated to more specific terms (38):
CAGL0B02233g, CAGL0B04015g, CAGL0C03069g, CAGL0C03630g, CAGL0D02464g, CAGL0E02321g, CAGL0F03597g, CAGL0F05335g, CAGL0G01925g, CAGL0G03157g, CAGL0G03861g, CAGL0H01089g, CAGL0H03575g, CAGL0I03784g, CAGL0I03894g, CAGL0I08745g, CAGL0J00319g, CAGL0J06226g, CAGL0K09570g, CAGL0K10384g, CAGL0L00979g, CAGL0L03135g, CAGL0L11154g, CAGL0L13068g, CAGL0M05621g,
GPI14, HMG1, INO1, INP53, IPC1, PBN1, PGS1, PLB1, PLB2, SCS7, SLC1, SUR2, VPS34

GO term: phospholipid metabolic process
The chemical reactions and pathways involving phospholipids, any lipid containing phosphoric acid as a mono- or diester.
Identifier: GO:0006644
Synonyms: phospholipid metabolism
Parent terms: is a lipid metabolic process; is a organophosphate metabolic process
Child terms with annotated genes: glycerophospholipid metabolic process (21); inositol phosphoceramide metabolic process (4); phospholipid biosynthetic process (26); phospholipid catabolic process (4); isopentenyl diphosphate metabolic process (2)
